Organism: Xenopus laevis
Source: Alliance of Genome Resources disease annotations
Evidence codes: IEA electronic annotation

Associated genes (1):
- cd3g.S (CD3g molecule S homeolog): implicated via orthology, IEA based on CD3G (Hsa)

Disease: immunodeficiency 17
A T cell deficiency characterized by partial T-cell lymphopenia with normal numbers of B and NK cells and highly variable clinical severity that has material basis in homozygous or compound heterozygous mutation in the CD3G gene on chromosome 11q23.3.
Identifier: DOID:0111973
Synonyms: CD3-gamma deficiency; CD3 Gamma Deficient; CD3G-RELATED CONDITION; COMBINED IMMUNODEFICIENCY DUE TO CD3GAMMA DEFICIENCY; IMD17; immunodeficiency 17, CD3 gamma deficient
Parent terms: is a autosomal recessive disease; is a T cell deficiency
